# TFAP2C (transcription factor AP-2 gamma) (part 1 of 9)

Organism: Homo sapiens
Source: GTRD 20.06
Method: at least one ChIP-seq meta-cluster of the factor in the promoter, -1000 to +100 bp from the transcription start site

Bound genes (23218):
EFCAB12, LOC124900246, SLC44A4, MIR7974, DAG1, PPP2CB, ENSG00000279363, PANK3P1, M6PR, FAM177B, ARHGEF10, AC099788.1, TPH2, HEXIM1, ENSG00000186854, HOXD10, RGCC, LOC100420514, ENSG00000249572, SYDE2, ENSG00000259356, ENSG00000258982, CRK, LOC100419928, PIR,
ENSG00000268133, LENG9, UQCRC2, ENSG00000277859, LINC00901, TRAPPC1, SLC9A7, HSD17B4, LINC02361, USP20, ZNF701, MYMK, XPOTP1, GOLT1A, MTIF3, WDR46, BDKRB2, LINC01770, LRPPRC, RBM4B, GPR137B, ENSG00000233255, AC084819.1, ITPRID1, CNN3,
PLEKHM3, ARHGAP23, FBXO45, MEF2A, AC093010.2, SLC36A2, GLTC1, PREX1, LAMB2, ENSG00000218976, AC018521.3, CDK10, FCHSD1, ARHGEF10L, C8G, GPRC5D, ENSG00000260101, HIPK3, SAMD7, PCBP1-AS1, PPP1R14B-AS1, PGRMC2, SLC5A1, LINC01523, BCAP31,
NCBP3, ENSG00000261071, PPP2R3B, F3, FOXF1, DLL1, PPP2R1B, ENSG00000248895, STX6, TBCB, DUSP9, CYB561A3, PITPNM3, MFAP3, RPL7P29, ENSG00000232873, AL355075.3, ENSG00000249967, AC002128.1, LOC107986951, TAF13, ACACB, FAM221B, TNFAIP8, MYRF-AS1,
ENSG00000225506, RNU6-123P, ZNF8, TOX-DT, SGPP1, MRPS28, SRP68, MT-TT, ENSG00000237775, TEAD3, DRC1, MT-TH, AKT1, LOC124903750, AIDA, ENSG00000255921, ENSG00000241621, Telomerase-vert, KCNH3, CRYZ, ENSG00000266256, TCF3, ENSG00000253477, PTTG1, ENSG00000254275,
ERLIN1, EML1, AC089999.1, MATR3, PRKAR2A, MYRF, RNA5SP152, ATMIN, FOCAD, MACO1, AC020910.5, SDHAP2, PRDM6-AS1, AC018648.1, GMNN, ENSG00000257649, GEM, SPESP1, CBFA2T2, MIR99AHG, EDN2, ATXN2, AC019118.2, KLC4, AC073957.1,
C5orf63, INTS5, CPEB4, TLN1, AC007686.3, DYRK1B, KDF1, SMPD1, PTBP2, LINC00910, IDH3B, SCARF2, CD274, CYFIP1, MIR149, AC113361.1, MADCAM1, SNORA70, RANBP9, FOXA1, THAP4, LINC01656, IL19, ZNF763, ZNF821,
MUC3A, TYMSP2, SLIT3, WBP11, LOC107984948, GUSBP5, DIMT1, EIF4G2, AC027279.1, ENSG00000274709, PLEKHM2, ENSG00000273998, PAQR8, SLC25A23, NSFL1C, CRY2, SSC4D, LRP4, ANKRD46, PARVA, AP1B1, AL451081.1, TSPAN5, IL17RD, KMT2C,
TDRD5, NTMT1, LMX1B-DT, NECAP2, IL7, MAP3K12, ZNF57, MYB, NUPR2, LCA5, CNTN5, MYO6, USP9X, AP001007.2, RNU7-93P, ALG2, TM4SF1, ZBTB3, DCAF8, ARHGAP9, PSD3-AS1, ZEB1-AS1, SLC12A6, TBPL2, VAV3-AS1,
ARFIP1, PPM1H, AC120498.9, AC005696.1, ATG4C, LRRC26, WNT11, AC032019.1, VRTN, LINC00705, EXOSC10, ENSG00000202260, AC092673.1, CDC34, ARHGEF15, RYR3, DHX38, RAMP2, ENSG00000248444, ENSG00000214265, BSG, IFT54, ENSG00000283356, MAGT1, AC091212.1,
ENSG00000261832, TDRD6, LRIG3-DT, ENSG00000227141, UTS2B, LOC100506271, ENSG00000270607, CNTROB, ENSG00000270136, AC004837.2, CTBP1, HMX1, ENSG00000260173, RSAD1, GSC, SLC7A11, ASH2L, XIST, MORC2, TTC12-DT, SF3B1, ANKRD30B, PRKACA, JUP, TOLLIP-DT,
TFDP1, NIF3L1, TRIM71, SEPTIN9, CFAP418, GIN1, AL160313.1, ENSG00000267395, HSD11B2, ENSG00000234175, PACC1, LYSMD1, ENSG00000228453, AL137856.1, DNAJC18, CYCS, BCAR1, ZNF557, AC104063.1, ENSG00000283635, LINC01293, LZTS2, LOC105379178, HPSE, SLC2A8,
FBXO10, NFKBIL1, ENSG00000231424, PPP1R14C, ATXN1, AC124069.1, GHRHR, TIMP3, AC073115.1, NEO1, ENSG00000228624, SYT4, USP2, ARHGAP22, LINC01089, IRAK4, SNRPF, JTBP1, CAT, TOP2B, KCNIP3, TESK1, C11orf21, ZFP3-DT, BIN3,
GJB3, PCNT, FEN1, ANXA4, POLD3, CDV3, RRP9, TLCD1, PSMD6-AS2, CHMP2A, POLR2F-AS1, LINC03057, PMPCB, PTPRJ, SNORD45C, CD300LD-AS1, ZNF56P, LRRC49, MIR6803, ZNHIT6, AL162391.1, MICAL1, HMGXB4, OLFML2A, GFRA3,
SSC5D, RNMT, VPS26BP1, ENSG00000249786, AC093512.1, PRR13, AL121761.1, HMGCL, AC024560.1, GABARAPL1, ENSG00000260669, AL160408.4, KCNIP4, DHDH, SDHC, CFAP61, SCTR-AS1, ENSG00000128438, KCNE3, RNA5SP122, HARS1, ZNF449, HLTF-AS1, ZNF573, RPL29,
TMEM187, COASY, TGOLN2, ENSG00000248740, AFG3L2, PRPF31, RDH5, AC126773.6, DNAJC6, LOC101927793, RINL, MAN1B1-DT, VMA21, PPARA, RPP25L, ENSG00000251151, LRIG3, PTPN9, HSPA12A, TCAM1P, TRDMT1, RN7SL444P, RNF169, SCN3B, SLC35G1,
ECI2, SEC14L1, ENSG00000261220, RP9, CHCT1, YWHAQ, IL10RA, TPD52L1, DCP1A, PDE4D-AS1, TSLIG3B, MAP2, CENPU, ENSG00000259137, PCYT2, MTX2, LKAAEAR1, AL354892.1, RPL32, MIR6753, FBXO4, LOC100288416, THOC7, ENSG00000249747, ENSG00000237336,
ENSG00000267656, SAXO2, DUSP5, ENSG00000268061, ENSG00000217801, IFITM2, FSAF1, ERICH5, TMEM208, EVPLL, PDZD7, SYNGR4, ATAD1, PLCD4, DNAJC14, SLC25A42, SOCS7, TNXB, USP41P, MIMS1, LSG1, SORL1-AS1, ENSG00000248909, GPR37L1, SLC30A4,
GJB1, RNU6-117P, HAUS4, PLA2G4B, UBE2G1, CREB5, NCALD, ENSG00000112541, RNF185, MIR6766, LOC124903523, KC877392.1, NPFF, DNAH1, H2AC16, PRMT9, MYPN, DAPK3, ALKAL2, CPSF4, CYP3A43, LOC101929470, ENSG00000257921, UNC119, RB1,
ENSG00000226745, MAN1A2, ENSG00000258675, TOR1AIP1, XKRX, AC018653.3, TACR1, ETV7, HES4, YIPF2, ENSG00000256725, SMARCAD1-DT, AC135050.3, MED21, STX1A, SREBF2, VPS25, NPPB, SDCBPP1, USP53, RPL34P18, ENSG00000250222, LINC00485, ENSG00000258285, AL139384.2,
SLFN5, JADE2, LINC00460, SPCS3-AS1, THEMIS2, MIR548AW, AL162311.3, MSX2, C4orf54, BAZ2B-AS1, MPC1L, SNRPF-DT, AL365356.4, CIMIP6, ENSG00000239969, GABBR2, EPM2A-DT, DDOST, SLC68A1, LINC00486, CYBRD1, CDK3, IL1R2, ENSG00000272896, MUC1,
CLDN23, HMBOX1, ENSG00000241146, SLC7A9, ZNF345, ENSG00000278683, CHEK1, CDC5L, POLE3, INTS14, FENDRR, ENSG00000213888, FAM186B, SNCB, RP1L1, PLA2G4D, LINC02055, FOXN2, FAP, MB21D2, PTPN13, ENSG00000260007, EIF2AK1, C6orf89, AC026620.1,
FAM174B, FNIP1, ENSG00000266304, ASMER1, BZW1-AS1, LINC00957, LINC01013, PELP1-DT, IVNS1ABP, AL035404.2, DYNLRB1, LY6G5C, ZHX2, PBX3, MTA1, SRSF9, ERBB3, TTLL1, USP44, ENSG00000279284, AC119403.1, DUSP16, CACNB4, DIAPH3, ZBTB26,
ZNF143, SAP30BP, TGFB1I1, AC015712.7, HPS5, LOC101928107, EEF1E1, AC105275.1, SNORD12C, TNRC6C, MTERF3, DNAJC3, BBS12, ENSG00000255085, EPHA6, SYT2, RPL35, HLA-K, NRCAM, SYNPO2, MIR5694, AC010735.2, BTN2A2, ENSG00000259753, AC034226.1,
RPL19, AC013762.1, ALG12, NDUFA13, KPNA3, INSR, TTC39C, MED15P9, CSDE1, PTAFR, SP7, SUPT16H, MBD5, ENSG00000231231, GORAB, ENSG00000248337, KBTBD7, LIN9, DTL, ECSCR, ENSG00000230641, ENSG00000251535, MIR6763, NCAPG, ENSG00000267002,
SSNA1, INO80B, RCBTB2, KIF26A, MIR3659HG, IQCB1, PRDM6, ENSG00000279813, RGS5, SLC4A3, SLFNL1-AS1, IFRD1, AL359081.1, ENSG00000224032, RASL11B, AC017104.1, MSH6, ARHGEF39, DPP6, PTGER4, AC012307.1, RNU6-1211P, SEPTIN7P13, PLSCR2, SDHAP1,
RUVBL2, RPS7P1, ZC3HC1, ENSG00000216324, SEC16A, CRLF3, XRN1, ACO2, ENSG00000279283, LOC101928844, CEP55, RPS6KB1, GTF2H2C, DEFB1, LINC01574, ENSG00000272297, LIPA, AC074194.1, C17orf113, REXO4, ZNF654, CHKB-DT, BAG4, HNRNPH1, ENSG00000283201,
ZNF132, SBK2, LOC105371899, ZNF836, CHKB, LOC124903398, RLBP1, WDR53, CBX5, ENSG00000280287, QRICH2, IFT70A, PIK3C2B, PGLYRP4, MAMDC4, COMP, GCLM, CIAO2A, LOC100420680, ITGAV, DNAJC30, EEF2K, DEXI, SNORA37, C1orf174,
CIMIP5, TMC7, SMCHD1, AC128709.1, ADGRE3, ATPAF2, AC117383.1, HOXC-AS1, KBTBD6, ANAPC5, RABL2B, ENSG00000252139, TRMT11, KNCN, URB1, TAPBP, MST1L, ENSG00000255166, RBPMS2, AC091044.1, COPZ1, ST3GAL3, RBFA, ZC4H2, ENSG00000225727,
AP000894.4, AIM2, LMBRD2, AC010745.3, ENKUR, CIART, ENSG00000255139, MGMT, KIAA1143, ENSG00000176998, LOC101928733, AC010618.2, TAGLN, DCPS, ENSG00000229401, PTPRN, TMEM205, ENSG00000204121, PSMA6, HP1BP3, KIAA0930, UPP1, HS3ST3A1, PLIN4, ZNF761,
PICART1, CPNE1, ENSG00000260239, RHOT1, ADAMTS7, ENSG00000264488, NIPSNAP2, NRIP2, NEK10, ENSG00000273908, ENSG00000235513, ENSG00000279340, ENSG00000276058, GNG8, ATF6, MED8, PKD1-AS1, RNU6-925P, RSU1, ACLY, CPSF7, ENSG00000283321, SKA2, CHST1, AKAP13,
DCUN1D4, FZD10, DMTN, ENSG00000249345, LCP2, TBCK, RPL30P1, CHMP1B2P, CHMP1B, AL096814.1, BTF3L4, AP001596.1, ENSG00000266959, LZTS1, ENSG00000201384, WWP1, FASTKD4, MIR6811, BX284656.2, AC025766.1, ATP6V0D1, TRIM67-AS1, BEND5, ENSG00000256966, RPRD1B,
LINC02236, ENSG00000144455, ABALON, DNAJC9, ZNF195, KIF13A, ENSG00000234091, TOR1B, ENSG00000283179, PRICKLE2, TGFBR3, RBM28, MIR6124, AL844908.2, ENSG00000226900, NAXD, AC103564.1, TSPYL1, PTS, PHF20L1, FAR2P3, AC010745.4, MARCHF3, MIR596, RBM3,
NICOL1, AC245014.1, SFRP4, CORO6, MISO1, ARMCX1, ENSG00000267658, AL049612.1, GAS2L3, SNX6, HIBCH, HDAC4, SLC29A2, LOC105370532, ZNF44, IFNGR1, MIS18BP1, NDUFB8P1, LOC101927468, TNFSF9, AC145207.1, DGAT1, LOC124900531, TRIM62, AL713965.1,
CFAP299, GCK, ENSG00000263212, C9orf40, NGDN, LINC00221, KCNT2, MCM8-AS1, LMTK1, HAVCR1, KTN1, KCNIP1, PEX13, GBX2-AS1, MIR3185, ENSG00000233058, ATP8A2, ZNF10, SLC17A6, LOC101927588, L3MBTL1, HNF4G, SNRK, LRRC14B, CHPT1,
ITGAL, PPP1R12A, ENSG00000255575, UBQLN1-AS1, TAL2, FRG1BP, ENSG00000271853, ZNF219, MGP, NT5C3A, NAPG, KAT7P1, ENSG00000231069, AL592430.2, H2BC17, NEDD4, CFAP57, ENSG00000264300, HSPA13, LEFTY1, DRD4, LINC00974, AL049646.1, ENSG00000283138, BCAS2,
ENSG00000267228, IRGM, PRR27, GCM2, ENSG00000270435, EBI3, AL138760.1, MIR377, ABCG1, GAL3ST4, VWA3A, BRCC3, NPM3, RIF1, ST18, DNAJC10, AC026458.2, DPM2, NOP9, ARL15, NGRNP4, LRATD1, LOC105374308, TADA1, SEPTIN2,
CPEB2-DT, TPST2, WT1, TSPAN12, MIR5091, ENSG00000254860, MMUT, TNS1-AS1, ENSG00000236094, TYR, ENSG00000224418, HMGB1, BISPR, ZFAND3, MIR6726, TAOK2, SGPP2, AL807752.2, HMG20A, PDCD10, ENSG00000267220, NUP43, NOS1AP, FCHO2, HSD17B14,
ZNRF3, MT-TV, PPP1R1A, ENSG00000260285, ENSG00000261514, ENSG00000182621, ZNF706, TACO1, ENSG00000218198, KLF2, ENSG00000213025, MCM2, TANC1, LIPG, AMACR, GHITM, SOST, DENND11, CCT6P3, CD163L1, PHF21B, STX16-NPEPL1, RPS6KA4, RNF121, GFOD2,
RPL41, TMEM231, EIF3E, AL121772.2, ENSG00000240935, AL445490.1, MSANTD3, AL049594.1, JPT2, DLST, AC117394.2, NKAIN4, NCR3, LHFPL5, TGFBR2, ARFGAP3, S100A7, SERPINH1, EDIL3, ENSG00000272524, COL26A1, ENSG00000217408, ENSG00000273084, LCN15, AC010542.2,
AL022724.2, ANKRD44, EIF2AK3-DT, NOP14, ENSG00000231840, ENSG00000254333, METTL8, USH2A, MRPL3, LINC01446, GATM, ENSG00000258674, PTGDR2, ENSG00000232788, PPP2R5A, METTL1, HAGLR, HSBP1L1, ZNF540, DOK6, OXSR1, BNIP3, SVOP, LANCL1, LOC101928596,
C17orf107, URB2, AC108136.1, SYT14, DMKN, AL354813.1, MIR6894, MYBBP1A, JAG2, PRIM2, ANKFY1, CBX2, TNS2-AS1, ERAP1, KHDC1, HYCC1, TBL1X, MIR212, ENSG00000255581, DHFR2, SHBG, SNHG5, AP001922.2, CNTNAP1, CYP4F12,
POLA1, ENSG00000219608, ACOT8, KU-MEL-3, MRPL57P7, NCOA3, DR1, AC090971.5, ENSG00000213172, AC022098.2, ENSG00000258998, CREB3L2-AS1, COQ10B, ENSG00000275666, AP000892.1, AL121790.1, TRIM46, HAUS3, MAP2K7, AC040934.1, MRPL13, ENSG00000179082, TTC39A-AS1, ENSG00000259341, HTD2,
IL21R, IRF5, ALDH2, PLVAP, ENSG00000255121, PGLYRP2, PIWIL4-AS1, ENSG00000215447, KRT19P2, ARL17B, ZNF572, GMPR2, CDH23-AS1, ADNP-AS1, NOC2L, SNTA1, HSD11B1-AS1, MT-TY, CTNNB1, ZNF503, SYT6, KANK2, ENSG00000227799, ATP5MC2, OSGIN2,
TINAGL1, NSRP1, ENSG00000253172, CARMIL2P1, ERI2, FLNC, ENSG00000260774, E2F1, TMEM185A, ITGAE, GAREM1, C16orf46, ZNF3, TMSB4X, DDX1, TPBGL, WDR45B, RN7SKP130, ENSG00000279446, ZSCAN10, SCAND3, RN7SKP148, KIF26B-AS1, ZMYND12, AC091179.1,
SUZ12, ENSG00000279409, RAB27A, ATP5PD, COL25A1, RGS7BP, ZNF530, ERF, CABP1-DT, TLR1, UROC1, ABCC11, HYPK, ENSG00000280239, ADAM15, MANBAL, EMX2, ENSG00000256164, TSHR, PRPF19, NCOA2, DIO3OS, AC092119.3, EBPL, CLN3,
PSPH, ARSF, KC877982.1, PDZD2, NOM1, SNHG3, CYB5R4, BBX, IREB2, RPAP1, IRF2BP2, AC009126.1, ENSG00000278400, DNTTIP1, EGFL8, RNU6-1158P, UNKL, ENSG00000219163, ENSG00000259579, SUGP1, CSPP1, EPC2, ENSG00000280435, CKS2, PTPN1,
AC103809.1, SOX8, MIR3193, AC104411.1, RNU7-27P, POLR1G, AC093484.2, SPOCD1, ENSG00000265690, SCG5, KCNJ11, NAA35, AC127029.2, AC112236.2, CPQ, ZBED6, SLC35A5, AL356441.1, ILF2, FAM193B, CIROZ, EBAG9, LOC124900399, RORA-AS1, PUM2,
ENSG00000245904, BRF1, HAUS7, ENSG00000265888, FRMD4B, NUDT19P5, PCK1, C12orf76, TMEM131L, ENSG00000224207, MBTPS2, LINC00602, TMEM175, OSER1-DT, FAM50A, ACTR1A, MAGI1-AS1, MT-TS2, ENSG00000269476, POMT2, COLEC12, AL035045.1, AC068831.6, RNU6-1008P, RNU7-160P,
MLF2, TRBV30, AL592071.1, TBCEL, ENSG00000251301, CALML5, KCNJ5-AS1, FAM20C, TPRXL, PCDH7, NTF4, INTS4, GOLGA3, ENSG00000280958, MAST1, EZH2, ENSG00000233806, FAM228B, RUSC2, AC104662.2, RDH10, SHOC2, TIMCC, PIDD1, MILIP,
LDLRAD3, CUL1, RNA5SP146, TRIP13, MTNAP1P1, MRFAP1L1, RPS17P1, KCNJ2, RNU2-63P, ENSG00000232879, LINC02324, RADIL, PAM, ZNF860, MEGF11, ANAPC13, TET1, LINC01494, ENSG00000176912, PHF7, TTYH1, ENSG00000242759, ENSG00000236677, TRIQK, RREB1,
MIR1269B, RNF208, PQBP1, TEKT3, TOP3B, SEL1L2, SUCLA2-AS1, ENSG00000260678, LOC100505942, USP37, TMEM245, RHOV, FRRS1, NAPEPLD, C5orf47, KPNA5, MIF4GD, ENSG00000275372, ACCSL, SLC22A17, MMP8, CMTM7, HNRNPF, TTBK1, BPHL,
ENSG00000205414, RANBP1, ERGIC1, PGM5P2, ZSCAN1, ABCF3, RNU6-545P, CYP2T1P, AC002456.1, CLASP1, CCDC51, MSL2, OVOS2P, DOCK1, AC022196.1, DNAJA3, ENSG00000280194, SNX25, ENSG00000176222, RNU6-1276P, ATP4B, ADISSP, ZBBX, AC115618.1, MMEL1,
NASP, SNHG29, MIR125A, AC099550.1, GPR35, ENSG00000231703, NADK, EEIG1, TAX1BP3, ENSG00000259843, COP1, MAGEB10, ENSG00000248668, EXTL3, DYNC1LI1, RIPK4, CD19, LUC7L, HSD17B8, LINC01970, NPC1, MISFA, ENSG00000280422, ENSG00000269954, ADGRB1,
NPAS2, FBXO34, STAT4, ENSG00000227585, THSD4, VAPA, ADCK2, AL356108.1, KBTBD3, ENSG00000254855, MMP25, ATP13A2, MTLN, SAMD5, SERPINE2, ENSG00000233975, MECR, ST6GALNAC6, CAPN9-AS1, EEF1DP1, ZSWIM7, OXGR1, RWDD3-DT, AC007780.1, CD46,
SMS, ENSG00000258048, ALDH3B1, STRADB, AL606970.1, CYCSP55, RPL4P6, SHOC1, MTREX, RAB3IP-DT, HES6, PCBP1, MINDY4, MUTYH, AXDND1, LOC124902280, SNX13, MAGI1, RAI14, KLHL3, SLC4A11, TARDBPP2, RYR2, GTF2I, FAM32A,
MEPCE, COPG1, EHF, ENSG00000233487, MIS18A, MTMR9, LOC124902727, B4GALT3, CFAP91, TXK, MIR3168, KIAA0513, DPH7, ZSCAN23, AC010761.5, ZDHHC20P2, ADPRM, AL645608.4, COL11A2, NFXL1, AL132801.1, ENSG00000281641, ENSG00000174840, SF1, AC239800.2,
DNAAF19, ENSG00000281162, C1orf21, KSR1, MACC1-OT1, ENSG00000259580, LRRN4, ASB5, UPF2, TIMM17B, MON1A, NFIA, FANCL, AC106739.1, ZIC4, AC106820.4, ENSG00000260729, VCL, APRG1, SEMA4C, KCTD6, AC018926.2, POLQ, ENSG00000223799, PLAC8,
HSF2, ZNF548, TMEM128, CTBP1-AS, SRMS, CLN6, ZNF236, MAP2K4, CYP27B1, METRNL, ENPP4, SLC38A7, AC027307.3, HEATR4, ENSG00000267598, PREX2, SNORD84, RNY3P2, LARGE1-AS1, ENSG00000260837, SNORA44, AC025262.1, LARP1, EEF1AKMT1, PTBP3,
ENSG00000233871, GIPC1, CTDP1-DT, TIMM29, NDEL1, USP46, CHTOP, PNPLA4, RASSF3, ACSS3, AC005618.3, RARRES2, ENSG00000269038, UBE2D1, NOLC1, ST6GALNAC2, ENSG00000258325, ENSG00000250529, XRCC5, AC107294.1, RBM11, CEP83, NEK2, CBLN2, ENSG00000196605,
FLT4, ENSG00000261419, PTPN23-DT, MAPRE2, ENSG00000273734, PPL, RPL21P7, LINC02947, AC012676.1, C6orf118, DPF1, LZTR1, ZCCHC9, RPL24P8, CTNND1, ZBTB40, AL121759.2, UBE2L6, LEFTY2, SNX25P1, ENSG00000230212, ENSG00000279601, AC079612.2, IDNK, SLC35D2,
MIR132, CTSD, ZNF41, WWC2, IL1RAP, TBCCD1, ESF1, POLE2, LINC01739, ATP13A1, MAEL, AC114956.3, WDR73, ENSG00000271918, ENSG00000231991, EXOC2, CUEDC1, CAMSAP3, BPNT1, NTRK1, AC129510.1, ENSG00000272438, CYP7B1, RPL37, AL135910.1,
PSMD1, PGAM5, HNRNPUL2, RBM38, ZNF519, AL357078.1, FARSA, CALHM1, LOC100507384, ZNF691-DT, PPWD1, AP000911.1, LINC01856, IGHV3-35, UXT, ENSG00000244541, METTL27, ENSG00000234509, USP6, CPNE6, SORBS2, NSMCE1, IFITM3, ENSG00000280363, LOC400622,
ENSG00000213160, LCMT1-AS1, CRHR2, NOP16, RTCA, UFD1, FLACC1, ENSG00000230500, ABCA5, RMDN2, PDCD5, TARS2, CLSTN2-AS1, HDAC4-AS1, HSPA12A-AS1, LOC101926964, ENSG00000272162, ENSG00000261637, NGLY1, RNA5SP357, HSD17B10, C2CD4A, GNAT2, DTX4, CCDC154,
ENSG00000283283, LINC02259, PHAF1, AVPI1, EPDR1, COL9A3, AGO2, CHMP2B, STARD6, TMEM177, PGC, ADAT3, NRSN2, MFHAS1, SLMAP, CLN8, PVALB, CLCN1, ENSG00000264834, LRRFIP2, MIR6728, GCH1, CACNG2, NAA50P2, TTC4,
AL161729.1, MIER2, ENSG00000251661, QTGAL, OAZ3, ENSG00000253653, FKBP8, ANAPC2, NARS2, MAPK8, ENSG00000225979, PDHA1P1, DORIP1, RBMX2, ENSG00000257847, DLG1, GTF2IRD1, NRG3, FASN, NINL, RUSC1-AS1, ENSG00000225639, KPNA4, ENSG00000229334, AC138932.5,
AL512506.1, CHL1, CLEC3B, ENSG00000264772, CCDC107, ENSG00000280233, HCG15, NUSAP1, AHRR, UBAP2L, FCGR2A, RNU6-864P, CNBP, GABARAP, AC093424.1, GLI4, MIR3146, RNU2-42P, OLIG2, ENSG00000265453, PLAUR, PSME3IP1, ENSG00000260944, ENSG00000280453, MIR4291,
DESI2, RAD18, PRSS21, SETD9, TVP23A, CABP1, TRAV38-1, ILK, FBXL12, GID4, HYKK, SNORD95, ASAH1, CCDC8, RARG, HS1BP3, KCNS2, ENSG00000196741, DRC3, ENSG00000253382, ITGA5, LINC00993, CACNA1G, PALMD, PEX26,
HERC2P2, METTL17, ENSG00000259943, RNU7-194P, OPLAH, SNORD55, SCFD2, ZNF138, POLR2J3-UPK3BL2, AL136360.2, RBBP7, PKIA, ZFP64, AL121612.1, LRRC37A3, SGK2, H2BC9, UBR3, XKR4-AS1, ARL9, RN7SL752P, DBI, ZNF276, CCDC174, PSMD14,
ENSG00000225039, ENSG00000251675, RGS19, OXTR, AC006213.2, THSD7A, CIB2, AL049651.2, TNFRSF21, WBP2, TUSC1, FEZF1, HIPK1, AC027338.2, IL15RA, ENSG00000273432, ENSG00000261717, AL022157.1, SNORD58B, CCDC68, PLEKHG2, RHOQ, AC121338.2, LOC124901355, RHEB,
SPTSSA, TMEM45A, NRTN, UBE2N, OOEP, EBP, AC104472.1, LOC93463, CFL1, PACSIN3, GBA1, AP003354.1, CAPN1, KRT19, AC073046.1, RTP1, GABRD, PLIN3, ZNF649-AS1, XKR4, TERC, PTGIS, BMAL1, ZNF652, MPPE1,
NUCLEOLIN, MIR211, MAPRE1, AC079949.1, FOXL2NB, PPM1E, KHDRBS3, ENSG00000253633, MSH3, AC016876.3, PTPN14, ENSG00000235371, AC005837.4, ENSG00000256661, EIF2B1, YWHAB, ENSG00000164053, ENSG00000233639, RIOK2, AL050327.1, LHX2, PIK3CD-AS2, MIR375, FZD4-DT, LOC124900473,
PEX14, FN3KRP, AGAP2-AS1, ENSG00000255193, CFAP45, ZCCHC14, TMEM150A, PTBP1, KIF25, PDK4, ZNF470, GPC1-AS1, AFAP1L1, SLC19A3, ENSG00000256280, COQ10A, MOGAT2, WRNIP1, CFAP221, C12orf42, ANKDD1B, MACC1, RANBP6, LMAN1, UBA6,
GLYR1, LOC105375743, ZNF773, USP38-DT, COA6, ODR4, ENSG00000268869, AASDH, ENSG00000235818, HDDC3, HPS3, ATPSCKMT, PHETA1, PIGZ, RPS15, ENSG00000260908, CSNK1E, DPYSL5, RNU7-26P, LINC01840, SNORD42B, TAX1BP1-AS1, RNA5SP155, PPM1B, LINC02044,
AC128687.2, INPP5K, CA5A, TTC7B, ZNF418, KRT27, PLPP5, AC018690.1, EBF2, BLZF1, RPS27P22, ASCC3, REEP2, GOLGA6A, LARGE2, MAN1B1, NOC2LP1, PPP2R2B, MYL11, IFNAR1, PELO-AS1, AKIRIN2, WNT5A, TTC17, RPUSD3,
SNHG25, IL20RA, TRIM3, MIR4420, Z93930.3, ENSG00000259826, RAB11B, NUDT8, SMG5, FBXO24, MCCC2, FCRL5, Vault-3, RGS11, AGXT2, FOCAD-AS1, ENSG00000223398, MIR4311, WDR35-DT, SKOR1-AS1, LBX1-AS1, HAS2-AS1, TAF1A, ACSS2, PCSK6,
MYOM3, ENSG00000226853, SNORD104, GYS1, TMEM185B, GORASP1, RWDD3, SELENOT, IGF2R, ANO1, NANS, CEP70, TXN2, ENSG00000255198, RPL21P124, MYCL-AS1, ZNF146, ENSG00000257155, TLE4, USP43, TRAPPC6A, GOLGA5, MPPED2, COX14, ZFAND3-DT,
ACAP2, LCOR, RNF138, MIR4740, AL353801.3, EPAS1, NOTCH3, MOG, ARID4A, CA11, ENSG00000234556, PRRC2C, CATSPERG, SLC35A4, GPR107, RBM12, LENEP, CIRSR, CLK3, PTPA, RNF170, MIR1343, C8orf90, VLDLR-AS1, COPS4,
LINC00863, ENSG00000233891, EPHX1, SLC38A2-AS1, WDFY1, PPARD, AK8, ENSG00000260702, KCNB1, TRAF4, LINC02925, MINDY2-DT, SGF29, ENSG00000267662, MICAL3, AC023790.2, CLIC4, WFIKKN1, ATP5IF1, LOC124905065, ZNF76, HTT-AS, NSD3, CCRL2, SDK2,
ENSG00000244286, ACSF3, SIK3, AGMAT, LINC02747, CCDC88C, ENSG00000279878, WDFY3-AS2, C9orf72, LOC101928782, BIRC3, TST, ZMYND19, GLOD4, SFXN3, SLC3A2, DCTPP1, ENSG00000237276, AC090970.2, ANPEP, ENSG00000151327, CNBD2, RN7SKP50, PCLO, TTC31,
ANKRD31, ARRDC4, MIR642A, ENSG00000279716, AC087289.5, SMIM32, DNAAF8, YTHDC2, LINC02181, GRK4, ENSG00000258887, CHAT, CNOT3, TSPY26P, CRYBG1, CPNE3, LOC124900433, LOC124903031, AC007656.2, ENSG00000267046, AP3D1, PHC1, ENSG00000257341, SLC6A7, DCTD,
AL592146.1, KCTD17, ZNF141, GATA6-AS1, AMPD2, SLC5A4-AS1, HIP1, MTERF1, LDHC, HDAC7, ENSG00000224318, MS4A15, RAP1GAP2-AS1, RETSAT, NCS1, AC135048.3, IL11RA, LEF1-AS1, AL591742.2, LHPP, MIR3196, RTKN, SNX1, AC008569.1, TNPO1,
GDPD3, TGIF2-RAB5IF, ZNF550, RANBP3-DT, PCDHB5, NHLRC4, USH1C, DACT3-AS1, SPATC1, MTRES1P1, ATXN7L3-AS1, MCRIP1, ZNF566, METAP2, CEP83-DT, HDAC3, TACR1-AS1, POLR1C, GMPPB, LUZP2, NEIL3, CYTH2, MIR1250, IVL, MRPS18B,
OSTCP1, MIR1289-1, OS9, TECPR1, ENSG00000250522, LDHA, ZFP28-DT, FAAH2, ARL17A, CSNK1G2, SLC7A1, FGFR3P6, FAM107B, PSG4, RTP2, ENSG00000220347, LOC642361, LOC101928499, SPACA6, FAM156A, SSR4P1, SLC6A12-AS1, MICALL2, LOC101927609, LINC02831,
ZFPL1, ENSG00000197912, HCAR1, DHX34, FBL, NINJ2-AS1, GPATCH1, RELL2, INTS6, P4HB, RSRP1, DNAH7, OXNAD1, ENOX2, NEU3, PRKAG1, MFAP4, PEMT, OASL2P, CHCHD5, CFL1P1, MXD4, ENSG00000151067, RNA5SP21, FCER1G,
SORL1, TUBB6, MOCS3, ZWILCH, MAN2C1, AC013565.3, FBXO2, LRRC52-AS1, LOC100128770, RAB40B, RPS5P4, NDRG4, ENSG00000259669, TMEM248, ARGLU1, ENSG00000226580, ENSG00000265799, NDST3, FAM149A, SEMA6A, APOL3, AMD1, AL121929.1, TUB, NORAD,
CRACDL, ATG13, SAV1, OSBPL5, PCDHGA3, SAT1-DT, PTGFR, LINC02603, TPCN1, SCMH1, LTO1, AC104532.2, CEACAM22P, TSLIG2, MIA2, LGR5, AC092920.1, DSC1, AC003681.1, AC084398.2, ADSL, ENSG00000227295, INSM1, RN7SL176P, TRAF1,
GRHL3, NFYA, LINC01600, PARP2, PIK3C2G, SNPH, RBAK-RBAKDN, LINC01201, AL590560.2, SRSF1, PLXNC1, CHTF8, SLC17A6-DT, PCDH10-DT, C16orf86, MINDY1, GPR37, ENSG00000256982, HARBI1, ENSG00000220908, MIR7-2, PJVK, ADGB-DT, SMARCA5, LINC02029,
TRNT1, ARSD, TMEM167B, RNU2-19P, ENSG00000223935, DPH3, PARP1, DENND1C, FSBP, MRPS2, LOC100507053, CGN, FAM240A, AP001021.2, ZNF420, NENFP3, AC015726.2, ZNF318, TMEM50A, NEUROG2, ZNF876P, BLOC1S5-TXNDC5, CYRIB, PARP16, CHST8,
TOMM22, FOXI2, USP7-AS1, HIKESHI, SPRY1, LRRC9, ACP1, MIR4790, AC017083.1, MRPS24, DOCK5, HOXA11-AS, AL023806.1, ENSG00000217372, KLLN, ENSG00000275294, BCL2L13, ENSG00000249540, ODC1, TAPBPL, AL137027.1, SELENOF, ZIK1, ENSG00000227953, RNF217-AS1,
SOX6, KDM6A, SNURF, ENSG00000254367, ENSG00000260475, SLC12A1, ITSN2, IMP4, SLC39A13-AS1, ENSG00000224888, KIRREL3, AL137796.1, SPX, PRSS8, MTR, SLC24A5, AKT3, PRM3, CREBZF, SEC24B, TMEM238L, ZNF236-DT, BARD1, NEURL2, ENSG00000279617,
RBAK, AC016773.1, CLPSL2, SNHG8, SLC45A4, ENSG00000279144, LOC112267992, ZNF717, WDR90, FAM120AOS, SLC23A1, PSMD11, MIR933, AKIP1, SMAGP, IGKC, ZMAT5, CYB561D2, ADAMTSL3, ZNF641, ARHGEF18, SNORC, CCDC198, YTHDF3, ABHD17A,
CAPN2, OLIG1, ITGA6, TVP23C-CDRT4, CPT1B, KCNK2, MIR3929, ENSG00000260803, UBTD1, USH1G, ASIC1, D2HGDH, MRPL20, ENSG00000219702, C12orf43, TBL3, MGAT4B, AC087854.1, AGL, TOMM20L, ENSG00000254607, PCM1, RFNG, LINC01956, DIAPH2-AS1,
CUL2, CST6, POLR2LP1, AC008808.1, PADI4, PEX19, LOC100420214, MIR3665, SOAT1, LINC00574, SCAMP3, MAF, CFAP90, KLHDC4, DNM1L, LOC124904890, RBM20, FOXO4, SEC61A1, NEU1, AC067750.1, LINC01607, SDCBP2-AS1, CHURC1-FNTB, AC009486.1,
ENSG00000272752, HPCA, GRPEL1, MKRN2, CIAO2B, TRAJ6, LOC100506444, FOXL1, ENSG00000258668, UQCRB-AS1, AC099398.1, PRDM16, CTF1, ARHGEF17-AS1, ZFR, GGCT, BCL11B, ARHGEF4, IPO4, SCGB3A1, GCNT2, MYC, AP000936.1, PNPO, DNAJC27,
AKAP10, RNU7-54P, AC092143.2, AKR1B15, RN7SKP85, EDDM3B, RCC1, FAM151B, CEL, SPAG9, Z97653.1, INCA1, HEATR5B, RIPK1, ENSG00000223349, HSPG2, LINC03011, DDIAS, LINC00242, EIF2B3, AC002551.1, TSNAX, DNAJB1, C16orf96, ENSG00000263312,
MRPS11, ENSG00000272273, RAD52, NPPC, CIPC, SMYD1, ENSG00000254973, BLTP3B-DT, ENSG00000219681, TBC1D16, RNA5SP276, AC116021.1, LOC107985640, RNU2-17P, GSE1-AS1, AC007029.1, PTH2R, ENSG00000267001, RGPD2, CTB-30L5.1, LPP-AS2, TMEM203, TNFAIP2, C1orf74, SHE,
ZC3H11A, TLN2-AS2, PCCA, GALK1, AMIGO2, ENSG00000231770, AL034428.1, WEE2-AS1, CLEC2L, RBM4, ENSG00000232603, ATP6V0E1, SMAD3-AS1, CARD8-AS1, GOT2P3, AC004832.5, MAPKAPK3, ALG8, ENSG00000231369, ADAMTS19, DAGLA, TMEM151B, MYCL, RNA5SP175, CDSN,
ZNF653, NPTN, FBLN1, NAGA, PIKFYVE, PRRC1, DHRS7B, AC003070.1, EPPK1, GAS2, RPL32P30, HGH1, PLEKHA1, FGD4, MT-RNR2, KCNK7, ENSG00000269514, LGALSL, ENSG00000259273, STK4-DT, PRKAR1A, HECTD1, TRPV6, ARSA, SLC25A45,
AL080317.1, MIR5787, ENSG00000247735, TSFM, SCGN, IKZF2, SARNP, SOX2-OT, ENSG00000242953, SOX9-AS1, KDSR, FANCG, DDX11-AS1, ATG12, WDR74, BRINP3-DT, RAC2, H3C6, ANGPTL4, SERPINF1, LIMD1, TRGV5P, ENSG00000182257, ENSG00000257512, LOC100288097,
ENSG00000272205, TANGO2, TIA1, ENSG00000238166, MRPL48, TRAPPC13, ENSG00000205361, LINC01778, AC120024.1, CPSF3, AC005355.1, POMGNT1, LOC101928965, DUSP7, H2BC26, YEATS2, CCDC150, ATP5MC3, ENSG00000272384, SLC2A4, SERINC3, ENSG00000242507, QTMAN, AC023481.1, OSBPL9,
ADCY3, MB, CA4, LOC124902629, VASH2, DNAAF11, ENSG00000229625, ERCC2, ENSG00000244573, KCND1, ALDH1A3, OIP5, MDK, ZNF563, B4GAT1, SLC15A1, ENSG00000258168, SAMD12, GOSR2, CORO2A, TANGO6, ADM, AL031280.1, CFAP161, COX5BP8,
ENSG00000264920, CDCA7L, P2RX4, FOXP1, RNY4, CALD1, DACT3, H2BC11, ENSG00000279423, ENSG00000239265, CASK, ENSG00000279257, ENSG00000256377, MAGED1, MED11, AC007638.1, KREMEN1, RAB3C, ADRB2, GGTA1, CC2D1B, FBXL13, SLC25A36, ZNF134, ENSG00000226025,
CUX2, AC053503.5, ENSG00000237139, GSTA4, RCOR2, HOXA10, EIF2B5, CSNK2A1, RFX1, RPP14, NKAP, ZNF496, LINC00330, ERP44, COL8A1, MIPEP, SPEN-AS1, TBX5, IRF6, TPSG1, ENSG00000273155, GMFG, STT3A, DCUN1D5, NAMPTP1
